Organism: Macaca mulatta
Source: Gene Ontology annotations
Aspect: molecular function
Evidence codes: IEA electronic annotation

Genes annotated directly (2):
- SLC29A2 (solute carrier family 29 member 2): enables, IEA
- SLC29A3 (solute carrier family 29 member 3): enables, IEA

Further genes annotated to more specific terms (4):
- SLC43A3 (solute carrier family 43 member 3)
- SLC28A3 (solute carrier family 28 member 3)
- SLC28A1 (solute carrier family 28 member 1)
- SLC28A2 (solute carrier family 28 member 2)

GO term: nucleobase transmembrane transporter activity
Enables the transfer of a nucleobase, any nitrogenous base that is a constituent of a nucleoside, nucleotide, or nucleic acidfrom one side of a membrane to the other.
Identifier: GO:0015205
Parent terms: is a transmembrane transporter activity
Child terms with annotated genes: purine nucleobase transmembrane transporter activity (6); pyrimidine nucleobase transmembrane transporter activity (5); nucleobase:monoatomic cation symporter activity (3)
